SB-408124
Homo sapiens, Harmonizome dataset DGIdb Drug Targets 2026

Link: https://dgidb.org/results?searchType=drug&searchTerms=SB-408124
Set type: drug
Association: protein-drug associations by data aggregation and curation
Measurement: association by data aggregation

Genes (8):
HCRTR1, HCRTR2, CYP2C9, MAPT, CYP2C19, VDR, CYP1A2, CYP3A4
